# cellular response to oxygen-glucose deprivation (GO:0090650)

Organism: Homo sapiens
Source: miEAA, GO Annotations indirect mature

microRNAs (20):
hsa-miR-7161-5p, hsa-miR-6873-3p, hsa-miR-1298-5p, hsa-miR-106b-5p, hsa-miR-4768-5p, hsa-miR-451a, hsa-miR-23a-3p, hsa-miR-4668-5p, hsa-miR-548u, hsa-miR-7110-3p, hsa-miR-8087, hsa-miR-320a-3p, hsa-miR-92b-3p, hsa-miR-6817-3p, hsa-miR-92a-3p, hsa-miR-6833-3p, hsa-miR-6728-3p, hsa-miR-335-5p, hsa-miR-193b-3p, hsa-miR-32-5p
